ZNF114 (zinc finger protein 114)
Homo sapiens, ChEA3 tissue library, fibroblast

Content: genes co-expressed with the factor in samples of this tissue

Co-expressed genes (300):
SMIM31 CTRC ZNF791 PRDM7 ELMOD1 ATF7IP2 CTD-2651B20.5 RP11-341N2.5 NUDT17 NELFA PPATP1 RPL31P12 FBXO16 PCSK2 INSL4 RPL34P31 RP11-90H3.1 RP11-1016B18.1 RNF212 MCM8 FAM27D1 TTPA SYCE1L BBIP1 SEC14L6
CTB-167G5.6 CYP4F8 TFAP4 RP11-365F18.3 GRIN3B SIM2 FNBP1P1 CES4A CARM1LP CTD-3088G3.8 RPL10P5 ARID4A CDHR4 FLT3LG C2orf92 NLRC3 IGHVII-28-2 B3GNT6 XDH ZDHHC4 AF111168.1 CHST12 BNIPL AC026248.1 ATP1A4
MAP1LC3C SCNN1A RP11-497H16.7 ANAPC16 TNFRSF1B FCAR FBXO25 ZNF90 FUT1 RFFL RP11-791G16.2 ILDR1 ENY2 TRPM3 FAM229A LILRB1 ZNF567 CSMD3 TOMM7 MRPL48 MS4A10 SLC19A3 BEND2 FFAR4 PRPF4
RASL10B GDPD1 SLC60A1 FLJ42102 RFX4 FBXO27 HLA-DOA SPATA6L SDS FRMD4B VWA5B1 NLRP12 RNF125 HECW1 MINAR2 RP11-270M14.1 LEKR1 PIGR SIGLEC8 RP11-461G12.2 PLA2G4D ACSL6 CATSPERG SOX6 AMD1P4
HPS1 PCDHA5 DBR1 RP11-157L3.11 AC111200.2 RP11-730A19.5 RIMS2 BASP1 TRIM73 RGS10 DNAH3 CNDP1 LRRC37A5P POTEI SOX7 ZNF716 RCSD1 ZIM3 LY9 SLC15A1 CYP1A2 DNASE1L3 SGSM1 RYR3 ASB18
COL9A1 IKZF3 SLC2A5 CYP4F3 MXD4 CEACAM8 COX7C ABC7-42404400C24.1 SLAMF6 ZNF850 TLCD2 RP11-234A1.1 RP11-864N7.2 CCDC162P DOCK8 ITK TBX6 SLC67A2 SYNJ2BP CCNI RHOF CCNI2 RPS6P20 MTCO1P25 CD84
SACK1F IQANK1 FAM227A SLC52A1 HAMP TLCD3B CFAP92 TRPM1 BTNL9 GTF2IP1 ADPRS HOPX FAM86B3P ZNF257 AC000095.12 GIMAP2 TMEM40 MED18 AS3MT ZNF713 ZNF154 CCT6A2P PLIN5 PRR27 TSLIG3C
DISP2 P2RX5-TAX1BP3 CHST6 ACTR3C MEFV ZNF793 ABHD18 CA5A TMEM145 MS4A7 PYHIN1 VSIG1 CCR4 FAM221A HSD17B13 CYP3A43 TLR10 CEP76 SIPA1L2 ZNF764 TRIM58 CXorf38 FRMPD1 SH2D3A RP11-586D19.1
RPL23 NAP1L6P RP11-153I24.5 PIPOX IREB2 CEP41 RTN4 CD200 ACKR2 NFIA ZNF876P NOS3 TNFAIP8 UNC13C ZNF20 ZNF124 AC006509.7 GPR65 POLR2J2 CTB-50L17.14 ZNF674 CD22 PNLIPP1 PRND ELOCP33
SYTL1 NWD1 PTCD1 LAIR1 IAPP PABPC1P11 GEMIN6 SLC8B1 DMAC2L OLA1P2 AC129778.2 GNG4 HINFP TRHDE SLC19A4P SVOP CLEC3A YWHAQP5 COQ6 MAP3K13 DNAH2 TIRAP FAM153B IZUMO2 RP11-232D9.4
AC016712.1 RP11-529A4.16 IGKV3OR2-5 RP11-65E10.1 RP11-11N6.1 CTD-3093B17.2 RP6-14C6.3 CYP2C60P MTND4LP25 OSBPL9P5 AC005042.3 RP11-453N3.7 IGKV2OR2-10 RP5-901A4.5 TRBV23-1 POLL RP11-492L8.1 RP11-358N4.5 AC133104.2 RP11-370P15.1 HMGN1P32 IGKV2-10 KRTAP19-10P RP11-212D3.2 MTCO3P46
RP11-5C23.4 RP11-557C9.3 MTND4LP19 RP1-118J21.24 IGKV2OR2-7 IGKV2OR2-7D RP11-1217F2.20 CTD-2194M22.1 CTC-281M20.3 RP11-147B8.2 RP11-733D4.2 RP11-475F14.1 RP11-248E9.4 ABC12-47043100G14.2 CDY12P CDY13P AC103563.5 DUX4L1 DUX4L2 DUX4L3 DUX4L5 DUX4L6 TSPY24P RP11-548K12.11 AC009491.1
